GO term: tRNA (guanosine(34)-2'-O-ribose)-methyltransferase activity
Species: Rattus norvegicus
Database: Gene Ontology annotations
Description: Catalysis of the reaction: guanosine(34) in tRNA + S-adenosyl-L-methionine = 2'-O-methylguanosine(34) in tRNA + H+ + S-adenosyl-L-homocysteine.
Identifier: GO:0106340
Synonyms: tRNA (guanosine(34)-2'-O)-methyltransferase activity
Parent terms: is a tRNA (guanine) methyltransferase activity
Aspect: molecular function
Evidence codes: IBA biological aspect of ancestor; IEA electronic annotation; ISO sequence orthology

Genes annotated directly (1):
- Ftsj1 (FtsJ RNA 2'-O-methyltransferase 1): enables, IBA; IEA; ISO
